# pronephric distal late tubule

Organism: Danio rerio
Source: ZFIN single-gene phenotypes, by affected structure or process
Aspect: zebrafish anatomy

Portion of the pronephric duct (or tubule as described by Wingert et al, 2007) which is just posterior to the distal early tubule.

Genes whose perturbation gives this phenotype (23):
- acp1 (acid phosphatase 1): (decreased length) WT + MO2-acp1 ZDB-PUB-161207-4; (spatial pattern) WT + MO2-acp1 ZDB-PUB-161207-4; (spatial pattern) WT + MO1-acp1 ZDB-PUB-161207-4; 1 more
- aldh1a2 (aldehyde dehydrogenase 1 family, member A2): (increased length) TU + MO3-aldh1a2 ZDB-PUB-071029-9
- cdx4 (caudal type homeobox 4): (decreased length) cdx4<tv205c/tv205c> (TU) ZDB-PUB-071029-9
- cyp26a1 (cytochrome P450 family 26 subfamily A member 1): (decreased distribution) TU + MO1-cyp26a1 ZDB-PUB-160715-7
- efhc2 (EF-hand domain containing 2): (decreased distribution) WT + MO1-efhc2 ZDB-PUB-181024-6; (decreased distribution) WT + MO2-efhc2 ZDB-PUB-181024-6; (decreased size) WT + MO1-efhc2 ZDB-PUB-181024-6
- elovl1b (ELOVL fatty acid elongase 1b): (decreased distribution) WT + MO1-elovl1b ZDB-PUB-160415-3
- emx1 (empty spiracles homeobox 1): (decreased length) WT + MO3-emx1 + MO4-emx1 ZDB-PUB-181224-8; (decreased distribution) WT + MO3-emx1 + MO4-emx1 ZDB-PUB-181224-8; (decreased volume) WT + MO3-emx1 + MO4-emx1 ZDB-PUB-181224-8
- fxn (frataxin): (decreased distribution) WT + MO1-fxn ZDB-PUB-250109-59
- gata3 (GATA binding protein 3): (decreased object quality) gata3<b1075/b1075> (EKW) ZDB-PUB-130708-31
- gldc (glycine decarboxylase): (decreased distribution) WT + MO1-gldc + MO2-gldc ZDB-PUB-221224-9
- irx2a (iroquois homeobox 2a): (pronephric nephron tubule epithelial cell differentiation decreased occurrence) TU + MO2-irx2a ZDB-PUB-190425-10; (decreased length) TU + MO2-irx2a ZDB-PUB-190425-10
- irx3b (iroquois homeobox 3b): (epithelial cell increased length) nz1Tg + MO1-irx3b ZDB-PUB-181106-27; (increased width) nz1Tg + MO1-irx3b ZDB-PUB-181106-27
- mecom (MDS1 and EVI1 complex locus): (decreased length) WT + MO3-mecom ZDB-PUB-181224-8; (decreased distribution) WT + MO3-mecom ZDB-PUB-181224-8; (decreased size) WT + MO3-mecom + MO4-mecom ZDB-PUB-140127-13
- ppargc1a (peroxisome proliferator-activated receptor gamma, coactivator 1 alpha): (decreased distribution) ppargc1a<sa13186/sa13186> ZDB-PUB-181127-81; (decreased distribution) TU + MO1-ppargc1a ZDB-PUB-181127-81
- ppp1r1b (protein phosphatase 1, regulatory (inhibitor) subunit 1B): (decreased amount) WT + MO1-ppp1r1b ZDB-PUB-170629-8
- ptger2a (prostaglandin E receptor 2a (subtype EP2)): (decreased size) TU + MO1-ptger2a ZDB-PUB-161221-3; (decreased size) TU + MO2-ptger2a ZDB-PUB-161221-3; (decreased distribution) TU + MO1-ptger2a ZDB-PUB-161221-3; 1 more
- ptger4a (prostaglandin E receptor 4 (subtype EP4) a): (decreased distribution) TU + MO1-ptger4a ZDB-PUB-161221-3; (decreased size) TU + MO2-ptger4a ZDB-PUB-161221-3; (decreased size) TU + MO1-ptger4a ZDB-PUB-161221-3; 1 more
- ptgs1 (prostaglandin-endoperoxide synthase 1): (decreased distribution) TU + MO1-ptgs1 ZDB-PUB-161221-3; (decreased size) TU + MO1-ptgs1 ZDB-PUB-161221-3
- sim1a (SIM bHLH transcription factor 1a): (decreased distribution) TU + MO1-sim1a ZDB-PUB-161221-3
- tbx2a (T-box transcription factor 2a): (decreased length) TU + MO4-tbx2a ZDB-PUB-161115-5; (decreased distribution) TU + MO4-tbx2a ZDB-PUB-161115-5
- tbx2b (T-box transcription factor 2b): (decreased distribution) tbx2b<c144/c144> ZDB-PUB-161115-5; (decreased distribution) TU + MO4-tbx2b ZDB-PUB-161115-5; (decreased distribution) WT + MO1-tbx2b ZDB-PUB-181224-8; 3 more
- tfap2a (transcription factor AP-2 alpha): (decreased amount) TU + MO4-tfap2a ZDB-PUB-190605-5; (decreased distribution) TU + MO4-tfap2a ZDB-PUB-190605-5; (pronephric nephron tubule epithelial cell differentiation decreased occurrence) TU + MO4-tfap2a ZDB-PUB-190605-5; 4 more
- wwtr1 (WW domain containing transcription regulator 1): (decreased length) sqet11Et + MO1-wwtr1 + MO4-tp53 ZDB-PUB-150808-10

Identifier: ZFA:0001624
Synonyms: distal late tubules
Parent terms: is a anatomical entity; is a duct; part of pronephric duct
